GO term: nucleobase catabolic process
Species: Escherichia coli K-12
Database: Gene Ontology annotations
Description: The chemical reactions and pathways resulting in the breakdown of a nucleobase, a nitrogenous base that is a constituent of a nucleic acid.
Identifier: GO:0046113
Synonyms: nucleobase breakdown; nucleobase catabolism; nucleobase degradation
Parent terms: is a catabolic process; is a nucleobase metabolic process
Child terms with annotated genes: purine nucleobase catabolic process (8); pyrimidine nucleobase catabolic process (12)
Aspect: biological process
Evidence codes: IEA electronic annotation

Genes annotated directly (1):
- psuG (pseudouridine-5'-phosphate glycosidase): involved in, IEA

Further genes annotated to more specific terms (20):
adeD, allA, allB, allE, codA, guaD, hyuA, preA, preT, rutA, rutB, rutC, rutD, rutE, rutF, rutG, xdhA, xdhB, xdhC, ydfG
